Organism: Mus musculus
Source: miEAA, miRTarBase mature

microRNAs (3):
mmu-miR-1955-3p mmu-miR-3113-5p mmu-miR-375-3p

microRNA set: Rpsa
